Curated Gene Ontology annotations of one organism
Evidence codes: IPI physical interaction

identical protein binding (molecular function, GO:0042802)
- C8CHL4 (VP16): enables, IPI with UniProtKB:C8CHL4 PMID:23623731

protein binding (molecular function, GO:0005515)
- C8CHL5 (VP17 central beta-barrel domain-containing protein): enables, IPI with UniProtKB:C8CHL4 PMID:23623731
- C8CHL4: enables, IPI with UniProtKB:C8CHL5 PMID:23623731

Organism: Thermus virus P23-77
